Organism: Sus scrofa
Source: Gene Ontology annotations
Aspect: cellular component
Evidence codes: IBA biological aspect of ancestor; IEA electronic annotation

Genes annotated directly (4):
- CLTA (clathrin light chain A): part of, IEA
- CLTB (clathrin light chain B): part of, IEA
- CLTC (clathrin heavy chain): part of, IEA
- SYNRG (synergin gamma): part of, IBA; IEA

Further genes annotated to more specific terms (12):
AFTPH, AP1B1, AP1G1, AP1G2, AP1M1, AP1M2, AP1S1, AP1S2, AP1S3, AP2B1, CLBA1, SLC18A3

GO term: clathrin coat of trans-Golgi network vesicle
A clathrin coat found on a vesicle of the trans-Golgi network.
Identifier: GO:0030130
Synonyms: clathrin coat of TGN vesicle
Parent terms: is a clathrin vesicle coat; part of Golgi apparatus; part of trans-Golgi network transport vesicle membrane
Child terms with annotated genes: AP-1 adaptor complex (12)
